Organism: Homo sapiens
Source: Enrichr library PFOCR Pathways 2023
Set type: genes read from a pathway figure of a published paper
Resource: https://pfocr.wikipathways.org/

Genes (10):
- ACAN (aggrecan)
- ADAMTS4 (ADAM metallopeptidase with thrombospondin type 1 motif 4)
- COL10A1 (collagen type X alpha 1 chain)
- COL2A1 (collagen type II alpha 1 chain)
- FOXO1 (forkhead box O1)
- FOXO3 (forkhead box O3)
- HIF3A (hypoxia inducible factor 3 subunit alpha)
- MMP13 (matrix metallopeptidase 13)
- RUNX2 (RUNX family transcription factor 2)
- SOX9 (SRY-box transcription factor 9)

Gene list: PMC6387316 F3
Study: PMC6387316
